# mitochondrial transport

Organism: Rattus norvegicus
Source: Gene Ontology annotations
Aspect: biological process
Evidence codes: IBA biological aspect of ancestor; IDA direct assay; IEA electronic annotation; IMP mutant phenotype; ISO sequence orthology

Transport of substances into, out of or within a mitochondrion.

Genes annotated directly (8):
- Ucp2 (uncoupling protein 2): involved in, IDA PMID:12372827
- Slc25a24 (solute carrier family 25 member 24): involved in, IEA; ISO
- Crym (crystallin, mu): involved in, IDA PMID:3015565
- Mtx2 (metaxin 2): involved in, ISO
- Slc25a20 (solute carrier family 25 member 20): involved in, IBA
- Ucp1 (uncoupling protein 1): involved in, IDA PMID:16814247
- Flvcr1 (FLVCR choline and heme transporter 1): acts upstream of or within, ISO | involved in, IBA
- Nptx1 (neuronal pentraxin 1): involved in, IMP PMID:22279230

Genes annotated directly: acts upstream of or within, ISO (5):
- Htt (huntingtin)
- Psen1 (presenilin 1)
- Slc25a46 (solute carrier family 25, member 46)
- Tmem14c (transmembrane protein 14C)
- Tmem14cl1 (transmembrane protein 14C like 1)

Further genes annotated to more specific terms (68):
AABR07051831.1, Abcb10, Agk, Aifm1, Ccs, Chchd4, Chchd4l1, Col6a1, Cpt1b, Cpt2, Dnlz, ENSRNOG00000065699, Gfer, Grpel1, Grpel2, Hsp90aa1, Hspa4, Hspd1, Hspd1l1, LOC120094797, Mpc1, Mpc1l, Mpc2, Mtch1, Mtch2,
Ndufa13, Pam16, Pink1, Prkn, Romo1, Samm50, Sfxn1, Sfxn2, Sfxn3, Sfxn5, Slc25a15, Slc25a2, Slc25a29, Slc25a38, Slc25a39, Slc25a40, Taf7, Timm10, Timm10b, Timm13, Timm17a, Timm17b, Timm21, Timm22, Timm23,
Timm29, Timm44, Timm50, Timm8a1, Timm9, Tomm20, Tomm20l, Tomm22, Tomm34, Tomm40, Tomm40l, Tomm7, Tomm70, Ucp3, Vdac1, Vdac2, Vdac3, Vps35

Identifier: GO:0006839
Parent terms: is a intracellular transport
Child terms with annotated genes: mitochondrion to lysosome vesicle-mediated transport (3); mitochondrial transmembrane transport (48); mitochondrial protein import pathway (42)
